Organism: Homo sapiens
Source: Enrichr library Virus-Host PPI P-HIPSTer 2020
Set type: human proteins that interact, or are predicted to interact, with a virus or viral protein
Resource: http://phipster.org/

Genes (18):
ATM BRCA1 GRB2 RB1 SRC STAT1 STAT3 TAP2 TERF1 TERF2 TK1 VCP YWHAB YWHAE YWHAG YWHAH YWHAQ YWHAZ

Gene set: Human rhinovirus A19 2C
